# SU-4312

Organism: Homo sapiens
Source: DGIdb

Targets (11):
- NPC1 (NPC intracellular cholesterol transporter 1): DTC
- MPHOSPH8 (M-phase phosphoprotein 8): DTC
- SMN2 (survival of motor neuron 2, centromeric): DTC
- RAB9A (RAB9A, member RAS oncogene family): DTC
- EHMT2 (euchromatic histone lysine methyltransferase 2): DTC
- LMNA (lamin A/C): DTC
- CBX1 (chromobox 1): DTC
- ALDH1A1 (aldehyde dehydrogenase 1 family member A1): DTC
- SMN1 (survival of motor neuron 1, telomeric): DTC
- MAPT (microtubule associated protein tau): DTC
- ATAD5 (ATPase family AAA domain containing 5): DTC
